GO term: electron-transferring-flavoprotein dehydrogenase activity
Species: Nakaseomyces glabratus CBS 138
Database: Gene Ontology annotations
Description: Catalysis of the reaction: a ubiquinone + reduced [electron-transfer flavoprotein] = a ubiquinol + H+ + oxidized [electron-transfer flavoprotein].
Identifier: GO:0004174
Parent terms: is a electron transfer activity; is a oxidoreductase activity, acting on the CH-NH group of donors, quinone or similar compound as acceptor
Aspect: molecular function
Evidence codes: IEA electronic annotation

Genes annotated directly (1):
- CAGL0G06402g: enables, IEA
